Organism: Homo sapiens
Source: miEAA, GO Annotations indirect mature

microRNAs (191):
hsa-let-7a-5p, hsa-let-7b-5p, hsa-let-7c-5p, hsa-let-7d-5p, hsa-let-7e-5p, hsa-let-7f-5p, hsa-let-7g-5p, hsa-let-7i-5p, hsa-miR-1-3p, hsa-miR-103a-3p, hsa-miR-106a-5p, hsa-miR-106b-5p, hsa-miR-107, hsa-miR-1231, hsa-miR-1238-5p, hsa-miR-124-3p, hsa-miR-1248, hsa-miR-1251-3p, hsa-miR-1252-5p, hsa-miR-1255b-2-3p, hsa-miR-125a-5p, hsa-miR-125b-5p, hsa-miR-126-3p, hsa-miR-126-5p, hsa-miR-1270,
hsa-miR-1277-5p, hsa-miR-128-3p, hsa-miR-1305, hsa-miR-132-3p, hsa-miR-133b, hsa-miR-138-5p, hsa-miR-140-5p, hsa-miR-142-5p, hsa-miR-155-3p, hsa-miR-155-5p, hsa-miR-15a-5p, hsa-miR-15b-5p, hsa-miR-16-1-3p, hsa-miR-16-5p, hsa-miR-17-5p, hsa-miR-181a-5p, hsa-miR-181b-5p, hsa-miR-181c-5p, hsa-miR-181d-5p, hsa-miR-190a-3p, hsa-miR-192-5p, hsa-miR-195-5p, hsa-miR-196a-5p, hsa-miR-199a-5p, hsa-miR-199b-5p,
hsa-miR-19a-3p, hsa-miR-19b-3p, hsa-miR-200c-3p, hsa-miR-204-5p, hsa-miR-206, hsa-miR-20a-5p, hsa-miR-20b-5p, hsa-miR-215-5p, hsa-miR-216a-5p, hsa-miR-217-5p, hsa-miR-22-3p, hsa-miR-221-3p, hsa-miR-2278, hsa-miR-23b-3p, hsa-miR-24-3p, hsa-miR-298, hsa-miR-29b-3p, hsa-miR-29c-3p, hsa-miR-302a-3p, hsa-miR-302a-5p, hsa-miR-302b-3p, hsa-miR-302c-3p, hsa-miR-302d-3p, hsa-miR-302e, hsa-miR-30a-5p,
hsa-miR-30c-5p, hsa-miR-3129-3p, hsa-miR-3140-3p, hsa-miR-3149, hsa-miR-3163, hsa-miR-320a-3p, hsa-miR-331-3p, hsa-miR-335-3p, hsa-miR-335-5p, hsa-miR-338-5p, hsa-miR-34a-3p, hsa-miR-34a-5p, hsa-miR-3606-3p, hsa-miR-3681-5p, hsa-miR-3689d, hsa-miR-372-3p, hsa-miR-373-3p, hsa-miR-374c-5p, hsa-miR-376b-5p, hsa-miR-376c-5p, hsa-miR-379-3p, hsa-miR-381-3p, hsa-miR-3927-3p, hsa-miR-3939, hsa-miR-3973,
hsa-miR-411-3p, hsa-miR-424-5p, hsa-miR-4262, hsa-miR-4282, hsa-miR-4443, hsa-miR-4458, hsa-miR-4468, hsa-miR-4474-5p, hsa-miR-4477a, hsa-miR-4481, hsa-miR-449a, hsa-miR-449b-5p, hsa-miR-4500, hsa-miR-451b, hsa-miR-4650-3p, hsa-miR-4670-5p, hsa-miR-4683, hsa-miR-4686, hsa-miR-4687-5p, hsa-miR-4704-3p, hsa-miR-4708-5p, hsa-miR-4745-5p, hsa-miR-4758-5p, hsa-miR-4795-3p, hsa-miR-484,
hsa-miR-497-5p, hsa-miR-498-5p, hsa-miR-499a-3p, hsa-miR-499b-3p, hsa-miR-5002-5p, hsa-miR-5011-5p, hsa-miR-5089-3p, hsa-miR-513a-3p, hsa-miR-513c-3p, hsa-miR-516b-5p, hsa-miR-5191, hsa-miR-519d-3p, hsa-miR-520a-3p, hsa-miR-520b-3p, hsa-miR-520c-3p, hsa-miR-520d-3p, hsa-miR-520d-5p, hsa-miR-520e-3p, hsa-miR-520f-3p, hsa-miR-520g-3p, hsa-miR-520h, hsa-miR-521, hsa-miR-524-5p, hsa-miR-526b-3p, hsa-miR-543,
hsa-miR-548a-3p, hsa-miR-548ar-3p, hsa-miR-548at-5p, hsa-miR-548av-3p, hsa-miR-548az-3p, hsa-miR-548c-3p, hsa-miR-548e-3p, hsa-miR-548f-3p, hsa-miR-5582-3p, hsa-miR-5583-5p, hsa-miR-5590-3p, hsa-miR-5680, hsa-miR-5684, hsa-miR-5692a, hsa-miR-5700, hsa-miR-587, hsa-miR-603, hsa-miR-615-3p, hsa-miR-620, hsa-miR-6501-3p, hsa-miR-651-3p, hsa-miR-6515-5p, hsa-miR-654-3p, hsa-miR-655-3p, hsa-miR-656-3p,
hsa-miR-671-5p, hsa-miR-6715a-3p, hsa-miR-6715b-3p, hsa-miR-675-5p, hsa-miR-6776-3p, hsa-miR-6831-5p, hsa-miR-6838-5p, hsa-miR-6849-5p, hsa-miR-6851-5p, hsa-miR-8485, hsa-miR-874-3p, hsa-miR-892c-5p, hsa-miR-9-5p, hsa-miR-92a-3p, hsa-miR-93-5p, hsa-miR-98-5p

microRNA set: histone H3 deacetylation (GO:0070932)
